pomalidomide
Homo sapiens, Harmonizome dataset CTD Gene-Chemical Interactions

An aromatic amine that is thalidomide substituted at position 4 on the isoindole ring system by an amino group. Used for the treatment of multiple myeloma in patients who failed to respond to previous therapies. (Chemical Entities of Biological Interest Ontology, CHEBI_72690)

Link: http://ctdbase.org/detail.go?type=chem&acc=C467566
Set type: chemical
Association: gene-chemical associations by manual literature curation
Measurement: association by literature curation

Genes (13):
GATA1 IL13 CCL2 CSF3 CYP2J2 CSF2 IL2 PRKCQ CYP3A4 IL5 CYP2C19 IL10 SPI1
